Organism: Homo sapiens
Source: Harmonizome dataset GO Biological Process Annotations 2023
Set type: biological process
Association: gene-biological process associations from curated gene annotations
Measurement: association by literature curation

Genes (12):
SLC26A7, SLC26A11, SLC26A1, SLC26A4, SLC26A8, SLC26A2, SLC25A11, SLC26A6, SLC13A1, SLC25A10, RACGAP1, SLC13A4

Set: sulfate transport
The directed movement of sulfate into, out of or within a cell, or between cells, by means of some agent such as a transporter or pore. (Gene Ontology, GO_0008272)
Link: http://amigo.geneontology.org/amigo/term/GO_0008272
